nitrate
Homo sapiens, Harmonizome dataset GeneRIF Biological Term Annotations

Set type: biological term
Association: gene-biological term associations from literature-supported statements describing functions of genes
Measurement: association by literature curation

Genes (8):
- CKB (creatine kinase B)
- CLCN5 (Cl-/H+ antiporter 5)
- FLT1 (fms related receptor tyrosine kinase 1)
- IL10 (interleukin 10)
- KDR (kinase insert domain receptor)
- NOS3 (nitric oxide synthase 3)
- SLC17A5 (solute carrier family 17 member 5)
- SUOX (sulfite oxidase)
